GO term: tRNA splicing, via endonucleolytic cleavage and ligation
Species: Bos taurus
Database: Gene Ontology annotations
Description: Splicing of tRNA substrates via recognition of the folded RNA structure that brings the 5' and 3' splice sites into proximity and cleavage of the RNA at both the 3' and 5' splice sites by an endonucleolytic mechanism, followed by ligation of the exons.
Identifier: GO:0006388
Parent terms: is a RNA splicing, via endonucleolytic cleavage and ligation; is a tRNA processing
Child terms with annotated genes: tRNA-type intron splice site recognition and cleavage (2); tRNA exon ligation (1)
Aspect: biological process
Evidence codes: IBA biological aspect of ancestor; IEA electronic annotation; ISS sequence or structural similarity

Genes annotated directly (6):
- RTCB (RNA 2',3'-cyclic phosphate and 5'-OH ligase): involved in, IEA; ISS; IBA
- TRPT1 (tRNA phosphotransferase 1): involved in, IBA
- DDX1 (DEAD-box helicase 1): involved in, ISS
- CLP1 (cleavage factor polyribonucleotide kinase subunit 1): involved in, ISS; IBA; IEA
- TSLIG2 (tRNA splicing ligase complex subunit 2): involved in, IBA
- TSLIG1 (tRNA splicing ligase complex subunit 1): involved in, ISS; IBA; IEA

Genes annotated directly: involved in, IEA (4):
- PPARG (peroxisome proliferator activated receptor gamma)
- TSEN34 (tRNA splicing endonuclease subunit 34)
- TSEN15 (tRNA splicing endonuclease subunit 15)
- RTRAF (RNA transcription, translation and transport factor)
